Transcription factor: ZSCAN10 (zinc finger and SCAN domain containing 10)
Species: Homo sapiens
Database: ChEA3 tissue library, retina
Content: genes co-expressed with the factor in samples of this tissue

Co-expressed genes (300):
ZP3, ZDHHC12, CH507-236L23.5, RPL7L1P1, GGT1, AC008171.1, HOGA1, MSRA, ORAI1, SLC47A1, DPYS, FAM86JP, LYL1, PICK1, RP13-401N8.3, TEKT4P2, DENND10, STAP2, ARMC12, ADCK1, DHRS12, GNPTG, SDF2L1, LRRC71, TMC8,
HDHD3, FUT2BP, TMC4, EPO, ABCB6, AC004953.1, LIAT1, AC090154.1, CLPP, MDP1, GLUD2, AC008759.1, TRMO, KIF13B, ELOF1, RP11-162A23.5, UPK2, EIF4EBP3, FAM178B, STN1, SLC39A4, SULT1A1, C1DP1, NINJ1, DHRS4L2,
XXBAC-BPG248L24.12, DHRS4L1, DYDC1, INCA1, HACD1, G6PC3, TXNRD2, TNFSF12, INGX, B3GNT7, THAP8, CUL7, SYT17, AL132640.1, ZNF707, PNLIPP1, GTPBP8, AC073657.1, NLRX1, SNUPN, C6orf52, UMODL1, DOK3, RNF31, OBSCN-AS1,
BX255923.2, GPAA1P2, RP11-12A20.10, VILL, RENBP, PRKAG3, AL354828.2, CCND3P1, GCAT, EEF2KMT, BOLA3, AC007347.1, SLIRP-OT1, RP11-331G2.6, DPM2, IFITM10, BLOC1S3, STXBP2, AC093826.1, TPGS2, IGHVII-44-3, CYP2AB1P, TTLL10, RP13-130D24.1, RP11-803B1.2,
PTGES3P4, RP11-43P5.1, PRR23C, FAM3A, KLK15, MAG, ELOCP33, SLC66A1, CELA2A, C5orf47, RP11-401E5.2, GSTA2, RPL7AP57, RPL23AP35, INSL3, LRRC69, CLEC4C, NAA60, IL12B, MATN3, GGTLC1, PRDM11, HARBI1, ITIH2, GPR68,
ERBB4, MYMK, IQCE, PIGO, LIPT1, RPEP3, GCNT4, TREX1, SLC27A3, TMEM144, SLC35E4, RPL21P44, CH17-53B9.2, CCDC27, RP11-570L14.1, ABC14-864958H18.2, IGHVII-23-1, DLK2, LURAP1, ESRP2, DPPA2, OR55B1P, RPAP1, ZNF688, RP11-179A10.2,
ZFYVE21, RP11-224O19.5, NATD1, TCIRG1, RP11-462B18.1, DUX4L13, VRTN, NDE1P2, NICN1, RHBDL2, PARP12, EXOC3L2, LDLRAD1, ATP6V0CP2, SERPINA1, CAGE1, MIOX, MON1A, AC131263.1, GMPR, THNSL2, GGT2P, AC074019.2, CCDC42, RP4-816N1.8,
TFEB, ZIM3, RP11-339B9.1, APOH, RP4-663N10.2, RP11-2H8.3, FCER2, BLVRB, ABCC6P2, CDCA4P4, ZNF341, CRIPTO3, RAB20, AARD, OTUD6A, AC006987.6, CRB3, GYPB, NYX, CGA, MTRNR2L2, VN1R2, RP11-1113L8.6, ALKBH2, B3GNT6,
HPS1, ATP8A2P1, CHDH, CXCL16, RP11-1016B18.1, RPL36AP10, LACTB, C2orf76, SLC33A2, NLRC5, RPS20P20, RP1-300I2.2, RBM47, GMCL1P2, RP1-241P17.7, FCRL6, GRHPR, DUSP5P2, RAD51AP1P1, OSR1, ADAD2, AC005086.1, RP1-190J20.2, HMGB1P21, EPHX4,
CD68, DNAAF6, RP11-284B18.3, RASAL3, GCH1, HSD3B7, CCDC169-SOHLH2, RP11-503N18.5, RP5-979D14.1, RP11-350G24.2, SLC35F3, RASIP1, ALDH3B1, ZNF425, PRR9, FTLP10, GPBAR1, AKAP3, RP11-760D2.13, MAP2K4P1, KDELR1, ECHDC3, RP11-467J12.4, MDS2, RP5-961K14.2,
LCK, CTNS, CALHM1, KRT83, LDHBP1, CACYBPP1, A4GNT, RP11-361A23.3, MYBPC2, AC002543.2, IGKJ5, IGLJ1, ST3GAL6, APOM, ODCP, RP11-777B9.1, KLHL21, VIL1, SOCS5P2, C3orf86P, RP11-114G11.3, DUSP12P1, FTH1P25, C11orf21, SLC5A10,
SUFU, VMAC, FTLP6, MMP13, RP1-228P16.7, SPDYE7P, C8orf74, RP11-266L9.1, TMPRSS11GP, FAM86B1, LINC03041, HYAL3, AC005077.8, ELOVL3, COX6B2, TSBP1, DDX60, LLNLR-304A6.2, SYNE4, ACY1, CIBAR1P2, RP11-666A1.7, SSX13P, CLDN14, MTND4P30
